Organism: Aspergillus nidulans FGSC A4
Source: Gene Ontology annotations
Aspect: molecular function
Evidence codes: IBA biological aspect of ancestor; IEA electronic annotation; IMP mutant phenotype; ISA sequence alignment

Genes annotated directly (3):
- ANIA_10529: enables, IBA
- lcb2: enables, IBA; IEA
- lcbA: enables, IMP PMID:11509663; IBA; IEA; ISA PMID:11509663

GO term: serine C-palmitoyltransferase activity
Catalysis of the reaction: L-serine + H+ + palmitoyl-CoA = 3-dehydrosphinganine + CO2 + CoA.
Identifier: GO:0004758
Parent terms: is a C-palmitoyltransferase activity
